Gene set: KMS11
Species: Homo sapiens
Database: Harmonizome dataset CCLE Cell Line Gene CNV Profiles
Description: KMS-11 cell line was derived from four patients with multiple myeloma. These cells represent a later stage of B-cell differentiation, and shows characteristics of plasma cells by secreting surface kappa chain immunoglobulins. (Experimental Factor Ontology, EFO_0005694)
Set type: cell line
Association: gene-cell line associations by copy number variation of gene across cell lines
Measurement: copy number variation by microarray

High copy number (898):
MAPK10, TOGARAM2, SLC35E2A, CDK11A, CDK11B, EPHX1, LINGO2, GLOD4, UCK2, MUCL1, GLYCAM1, DCD, LACRT, OR6C3, OR6C75, OR6C1, OR6C65, OR6C76, OR6C2, OR6C70, OR6C68, TESPA1, OR9K2, NEUROD4, OR6C74,
OR6C6, OPCML, OR10A7, NCKAP1L, RBFOX1, SLC39A5, CNPY2, TMEM198B, DNAJC14, MMP19, ORMDL2, GDF11, RDH5, OR2AP1, CD63, SARNP, OR10P1, TMT1B, MB21D2, SPMAP2, CCDC59, METTL25, RSPH14, GNAZ, LIN7A,
MIR618, MIR617, NFE2, HNRNPA1, LINC02381, CBX5, MIR3198-2, SMUG1, GTSF1, PPP1R1A, PDE1B, SOAT2, OR6C4, MRPS21, LOC729987, SBDSP1, USP20, CALCOCO1, ATP5MC2, MIR196A2, HOXC8, HOXC6, HOXC9, LOC100240734, HOXC12,
HOXC13-AS, LOC100240735, HOTAIR, HOXC10, HOXC11, HOXC13, HOXC4, HOXC5, MIR615, FLJ12825, SNX29P2, ARHGAP11B, ATF7, LOC100652999, SLC61A1, ESPL1, MYG1, PFDN5, USP25, PLCB1, MYL6B, MYL6, ESYT1, SMARCC2, ZC3H10,
RPL41, PA2G4, GLS2, SPRYD4, TIMELESS, MIP, APOF, STAT2, IL23A, PAN2, CS, COQ10A, PYM1, CDK2, RPS26, PMEL, DGKA, RAB5B, IKZF4, SUOX, MYF5, MYF6, RPTOR, ZNF740, CSAD,
MSRA, MIR148B, GPR84, NPFF, ITGA7, BLOC1S1-RDH5, BLOC1S1, RARG, ITGB7, SP7, AAAS, ANKRD52, NABP2, RBMS2, BAZ2A, ATP5F1B, SNORD59B, SNORD59A, ACSS3, MIR4699, PPFIA2, COPZ1, ZNF385A, RNF41, AMHR2,
PRR13, PCBP2, SP1, PTEN, JAK2, TARBP2, MAP3K12, PDE4D, SDR9C7, RDH16, HSD17B6, PTGES3, NACA, DLG2, ITGA5, PRIM1, CC2D1B, ORC1, PRPF38A, STK10, ARL5A, TYW1B, FBXW8, ADGRB3, CFH,
MIR761, ZFYVE9, TUT4, NR4A2, TXNDC12, BTF3L4, KTI12, RAB3B, STAM2, CACNB4, SEMA6D, PPIAL4E, GALNTL6, OR6P1, OR10X1, OR6Y1, RIF1, MIR4773-2, TNFAIP6, MIR4773-1, NMI, RBM43, TAC3, MYO1A, ACKR5,
ZBTB39, NEB, OR10K2, OR10T2, OR10R2, OR10K1, CD1B, CD1E, ETV3, CYCSP52, ETV3L, INSRR, SH2D2A, MIR765, LRRC71, ARHGEF11, NTRK1, PEAR1, MON1B, GPD2, MIR4711, CYP2J2, E2F7, HOOK1, PRPF40A,
LOC646268, CD5L, FCRL1, IQGAP3, HAPLN2, TTC24, GPATCH4, NAXE, CRABP2, HDGF, ISG20L2, MRPL24, METTL25B, LOC100144595, CEP170, PRCC, STAT6, CD1C, CD1A, LRIG3, FAM117B, CSRP2, ZDHHC17, FCRL5, FCRL4,
KIRREL1, LOC645166, SNHG28, SLAMF8, APCS, CRP, VSIG8, OR10J1, DUSP23, FCRL6, CFAP45, TMTC2, ARL6IP6, NEK6, FCRL2, KCNJ3, CD1D, ERMN, GLMP, VHLL, TMEM79, SMG5, CCT3, PAQR6, BGLAP,
PMF1-BGLAP, TSACC, PMF1, SEMA4A, SLC25A44, ACVR1C, NES, BCAN, MEF2D, ERBB3, FCRL3, KHDC4, SNORA80E, SCARNA4, OR10J5, STAC3, SHMT2, COXFA4L2, R3HDM2, NAB2, NEMP1, SLAMF6, SYT11, RIT1, RPRD2,
TARS2, FMNL2, SPATA6, MEX3A, RAB25, LAMTOR2, BBS10, OSBPL8, SLAMF9, IGSF9, TAGLN2, POU5F1P4, CASQ1, PEA15, DCAF8, RXFP4, KCNJ9, IGSF8, ATP1A2, KCNJ10, PIGM, LINC01133, SHLD2, GALNT5, CYTIP,
RHBG, MIR9-1HG, MIR9-1, ACVR1, NHLH1, PEX19, GON4L, TANC1, NXPH4, LRP1, MIR1228, SLAMF7, UBQLN4, SSR2, LMNA, CD84, SLAMF1, MIR555, MIRLET7I, LINC01465, MON2, MSTO1, AVPR1A, NBPF15, ARHGEF2,
NAV3, NBPF14, RORA, DAPL1, CCDC148-AS1, COPA, NCSTN, VANGL2, SUMO1P3, LY9, MIR1252, ADAMTS4, DEDD, UFC1, KLHDC9, B4GALT3, NIT1, USP21, PFDN2, PPOX, PAWR, UPP2, FDPS, HCN3, PKLR,
TOMM40L, FCER1G, APOA2, MIR5187, NDUFS2, NR1I3, RUSC1, RUSC1-AS1, LY6D, LYNX1, ASH1L-AS1, GLIPR1L1, GLIPR1L2, ITLN2, F11R, NECTIN4, ARHGAP30, TSTD1, USF1, PHLDA1, GALNT13, CCDC148, CLK2, SCAMP3, ENTREP3,
EFNA4, ADAM15, EFNA3, LOC100505666, DCST1, ITLN1, PTPRQ, CD244, PKP4, CD48, PCP4L1, PPM1H, CAPS2, NAP1L1, RXYLT1, NBPF10, KICS2, DCST2, PBXIP1, ZBTB7B, FLAD1, PYGO2, SHC1, MIR4258, CKS1B,
LENEP, PMVK, MIR5087, PPP1R12A, CHRNB2, ADAR, NOX5, OTOGL, LCE2C, LCE2B, LCE2D, LCE3A, LCE2A, KPLCE, LCE4A, ASH1L, SPRR1A, SPRR4, KCNC2, RABGAP1L, ATXN7L3B, PRR9, LORICRIN, LELP1, SPRR2C,
SPRR2G, GJA8, SYT1, MTX1, THBS3, MUC1, MIR92B, GJA5, KPRP, LCE1F, KCNN3, UBE2Q1, SHE, DTYMK, ATG4B, SLC50A1, DPM3, EFNA1, LINC01554, SPATA9, GLRX, RHOBTB3, INHBC, ARHGAP9, ATP23,
SPRR2F, GLIPR1, KRR1, LCE1C, LCE6A, SMCP, ELL2, SPRR1B, SPRR3, IVL, DDIT3, MARS1, LCE3D, LCE3E, LCE5A, CRCT1, SPRR2A, SPRR2D, SPRR2B, CRNN, PGLYRP4, PGLYRP3, GPHRB, S100A7P3, S100A7A,
TRIM46, KRTCAP2, LCE1B, LCE1A, HJV, LOC100507377, TDRD10, GLI1, INHBE, LOC100506844, SPRR2E, S100A7, PDZK1, UBAP2L, HAX1, LTAP1, MBD6, AQP10, ATP8B2, USP15, TPM3, MIR190B, CFAP141, MIR583, IL6R,
JTB, RPS27, DENND4B, CREB3L4, RAB13, CRTC2, SLC39A1, SNAPIN, SLC27A3, GATAD2B, NPR1, ILF2, FLG, FLG2, PDIA3P1, CHD1L, GNRHR2, NUDT17, RBM8A, POLR3C, TXNIP, ACP6, BCL9, S100A9, S100A8,
ING5, S100A6, PEX11B, PIAS3, ANKRD35, C12orf56, S100A14, S100A16, S100A1, S100A13, CHTOP, SRGAP1, CD160, GPHRA, DCTN2, INTS3, ZNF473CR, PRKAB2, LINC00624, FMO5, ANKRD34A, POLR3GL, LIX1L, ATP1A4, S100A5,
ITGA10, S100A3, S100A2, S100A4, XPOT, S100A12, GSTM4, HELB, IRAK3, HRNR, TCHHL1, S100A11, RPTN, TCHH, NUP210L, AMIGO1, GNAI3, CYB561D1, GPR61, SYPL2, ATXN7L2, LOC728989, KIF1B, CSF1, PSMA5,
WDR47, TAF13, TRHDE-AS1, TMEM167B, THAP2, ZFC3H1, FAABTP, TAFA2, LINC02389, GNAT2, MIR197, SLC6A17, S100A10, MRPL9, RIIAD1, TDRKH, THEM4, THEM5, OAZ3, LINGO4, LOC100132111, C2CD4D, RORC, UBL4B, STRIP1,
ALX3, HYDIN2, AHCYL1, EPS8L3, GSTM3, MYBPHL, PSRC1, SORT1, SARS1, CELSR2, TBC1D15, MRS2P2, RAB21, TPH2, DYRK2, SLC16A7, MIR26A2, CTDSP2, TBK1, TUFT1, CGN, MIR554, MIR548Z, MIR548C, LEMD3,
LLPH, TMBIM4, AMPD2, KIF5A, SNX27, CELF3, CISD2, GABPB2, LYSMD1, CDC42SE1, SEMA6C, TIPE2, MLLT11, C1orf56, UBE2D3, ELAPOR1, SETDB1, BNIPL, MINDY1, ANXA9, PRUNE1, CERS2, SCARNA2, CFAP276, MIR137,
MIR2682, IFNG, TBC1D30, AVIL, TSFM, CYP27B1, METTL1, EEF1AKMT3, RNF115, LGR5, D2HGDH, FCGR1A, H3C13, IL22, PLAC8, COPS4, MIR137HG, PIP4K2C, SCNM1, TNFAIP8L2-SCNM1, SLC9B1, DDIT4L, NFKB1, SLC9B2, TMOD4,
VPS72, EMCN, H2BC20P, BDH2, LCE3B, SLC66A2, HSBP1L1, TXNL4A, HPSE, COQ2, KCNG2, GPAT3, SMA4, GTF2H2B, SERF1B, SMN2, SMN1, SERF1A, IL26, GNS, SF3B4, MTMR11, TSPAN31, MARCHF9, CDK4,
GBA1, SAXO6, MSRB3, H2AZ1, LOC256880, CAND1, DTX3, ARHGEF25, B4GALNT1, SLC26A10P, OS9, RFX5, PI4KB, PSMD4, ZNF687, PIP5K1A, THAP9-AS1, LAMTOR3, DAPP1, DNAJB14, CTDP1, SEC31A, LIN54, TACR3, SCD5,
MIR575, LINC00575, CENPE, HELQ, MRPS18C, ABRAXAS1, DPY19L2, GSTM5, TRHDE, MTTP, TRMT10A, OTUD7B, RASSF3, PLEKHO1, THAP9, GBA1LP, SELENBP1, ENOPH1, HNRNPDL, HNRNPD, WIF1, RPSAP52, TMEM150C, PSMB4, AGAP2-AS1,
AGAP2, DMP1, DSPP, MANBA, LINC01216, AIMP1, GIMD1, CTSK, RBFA, ARHGEF38, BMP3, PRKG2, PPP3CA-DT, LINC00908, LINC01088, CXXC4, GSTCD, NKX6-1, SALL3, ADH7, LOC100131655, C4orf17, APH1A, CA14, ANP32E,
C1orf54, H2AC20, H2BC21, H2AC21, VPS45, TET2, FGF5, NFATC1, ARHGEF38-IT1, MIR5705, CIART, ECM1, FALEC, CTSS, ENSA, GOLPH3L, SLC39A8, ATP9B, C4orf36, PPA2, POGZ, HMGA2, GRIP1, HORMAD1, ADAMTSL4,
MCL1, MIR4257, ZNF516, IBSP, TBCK, SNORA70G, PPP3CA, INTS12, RAP1B, DKK2, CDS1, SMARCAD1, LOC339298, DIO1, NPNT, IFT25, SV2A, BOLA1, TSPAN8, ADH1A, ADH1B, ADH1C, PCNAP1, ADH6, MIR4451,
PDHA2, GALR1, HSD17B13, LOC100506746, GAL3ST2, TSHZ1, PTGR3, HPGDS, YIPF1, NEUROG2, MIR302A, MIR302B, MIR302D, MIR302C, MIR367, ZGRF1, LARP7, GK2, NAA11, ADH4, LOC100507250, MIR1243, SPARCL1, NUDT9, HSD17B11,
PRDM8, WDFY3-AS2, LINC00989, PAPSS1, ADH5, ALPP, ZNF236, TIMM21, FBXO15, C18orf63, TIFA, AP1AR, ALPK1, PRDM5, SEC24B-AS1, KLHL8, SMIM21, SGMS2, HSP90AB3P, PAQR3, ATOH1, PARD6G-AS1, PTPN13

Low copy number (479):
TTC4, RNF11, C1orf87, UBXN4, OSBPL9, ARHGEF12, LOC100507462, PIMREG, AIPL1, MIR4520-1, MIR4520-2, ALOX15P1, C17orf100, KIAA0753, TXNDC17, MED31, SLC13A5, PLSCR3, MIR324, ACADVL, SLC16A13, GABARAP, RNASEK-C17orf49, DVL2, MIR195,
RNASEK, ELP5, CLDN7, LOC100506713, PHF23, CTDNEP1, SLC16A11, CLEC10A, BCL6B, MIR497HG, SLC2A4, MIR497, BACC1, ALOX12, ASGR1, NLGN2, ASGR2, TNK1, TMEM256-PLSCR3, EIF5A, ACAP1, NEURL4, GPS2, TMEM256, YBX2,
TMEM95, TTC39A, EPS15, MIS12, DERL2, LOC728392, RPAIN, C1QBP, RABEP1, MTMR2, MYH10, BORCS6, NDEL1, MIR4521, TMEM107, VAMP2, LOC100128288, KRABD2, CCDC42, SPDYE4, RPL26, RNF222, MFSD6L, SLC25A35, RANGRF,
ARHGEF15, CFAP52, DLG4, MROH7-TTC4, MROH7, RPL29P2, P2RX7, EFNB3, XAF1, PITPNM3, TNFSF13, POLR2A, TNFSF12, SLC35G6, TNFSF12-TNFSF13, CHRNB1, ZBTB4, ALOX12P2, SPEM2, SPEM1, FGF11, TMEM102, KCTD11, MGC12916, CDRT15,
CDRT15P1, COX10, ELAC2, VMO1, C17orf107, PLD2, GLTPD2, MINK1, CHRNE, PSMB6, ZNF594, USP6, TM4SF5, SLC25A11, RNF167, INCA1, GP1BA, PFN1, SPAG7, CAMTA2, ENO3, SLC52A1, KIF1C, ZNF232, GAS7,
AURKB, PFAS, MIR4715, KDM6B, CYB5D1, TMEM88, NAA38, CHD3, LOC284023, SCARNA21, KCNAB3, TRAPPC1, CNTROB, PIK3R6, ALOXE3, GUCY2D, MIR4314, ALOX12B, PER1, HES7, PIK3R5, C1orf185, MIR4731, MEIS3P1, TBC1D26,
CDRT15P2, ZSWIM7, ADORA2B, CDRT4, NRDC, WRAP53, FBXO39, TEKT1, COX10-DT, TTC22, DHCR24, SENP3-EIF4A1, EIF4A1, SNORD10, SNORA48, SNORA67, SENP3, MED11, CXCL16, ZMYND15, ARRB2, NUP88, PELP1, LINC00670, CEP15,
FEZF2, CDRT7, MAGOH2P, SCO1, ADPRM, MYH3, MYOCD, CTC1, LINC00324, UBE3A, ALOX15B, TTC19, TVP23C, GLP2R, PARS2, TP53, MPDU1, CD68, SCIMP, ZFP3, PIRT, TMEM238L, NLRP1, ELAVL4, PTPRG-AS1,
TMEM220, MYH1, NOX4, PMP22, SCML4, BEND5, DHRS7C, HS3ST3B1, WSCD1, LOC100130950, MYH2, MYH4, DNAH2, MYH8, TEKT3, SPAG17, STX8, TENT5C, GDAP2, WDR3, SOX15, MAML2, ATP10A, DHX33, MYH13,
ZNF514, ZNF2, MRPS5, MIR3680-2, MIR3680-1, FBXW10B, DPYD, RCVRN, CLYBL, ANKRD30BP2, TAOK3, CIMAP2, USP43, NBPF6, TVP23C-CDRT4, TRAF3, SAT2, DPP10, ARHGAP44, BCL2L11, NTN1, HS3ST3A1, FXR2, SHBG, ZNF286A,
MIR744, MZT2B, ACOXL, ATP1B2, ZNF18, DNAH9, CCND2, LOC100128714, CADPS, LINC00971, LOC339166, ITPRIP, OR4K1, TUBA3E, PXN-AS1, SIRT4, PLA2G1B, PXN, OR4M1, BICDL1, CADM2, MIR663B, OR4K2, RPLP0, RAB35,
MSI1, PRKAB1, MIR1178, MAP2K4, OR4K5, MIR4498, OR4Q3, COX6A1, TRIAP1, SRSF9, GATC, DYNLL1, NRAV, HNF1A, HNF1A-AS1, ACADS, UNC119B, MIR4700, MLEC, LINC01106, POP5, RNF10, HSPB8, ZNF84, ZNF140,
OASL, CABP1, TMEM37, CFAP221, TMEM177, UGT2B15, CKAP2L, IL37, IL1A, IL1B, ANKRD30BL, PTPN4, POLR1B, CHCHD5, SLC20A1, FLJ42351, TTL, IL36RN, IL36B, IL36A, FOXD4L1, PAX8, PAX8-AS1, TFCP2L1, TSN,
TMEM233, COQ5, SHISA6, SPPL3, RGPD4, LINC01101, DBI, TMEM185B, DDX18, CCDC93, IL36G, PXDN, SNORA49, LOC100499194, MIR4782, GCN1, IL38, DPP10-AS1, PSD4, NIFK, LOC100130238, EP400P1, CIAO2A, GALNT9, DDX51,
NOC4L, SNX1, CCDC60, SLC5A7, LINC00934, ACTR3, C12orf43, ECRG4, ROBO1, AGBL4, RGPD4-DT, LRCOL1, INHBB, C2orf76, INSIG2, EN1, C1QL2, ZC3H8, RABL2A, SLC35F5, LINC01191, RGPD8, ZC3H6, FBRSL1, RNU4ATAC,
SH3RF3-AS1, ZNF10, RAN, RALB, SCTR, MIR4783, PROC, IWS1, LIMS2, GPR17, MYO7B, POLR2D, SAP130, SFT2D3, AMMECR1L, MERTK, TMEM87B, CAMKK2, SFSWAP, MMP17, EP400, PUS1, ZNG1B, LINC03124, SULT1C2,
CCDC138, SOWAHC, MIR4266, MIR4265, EPB41L5, RPL6, ZNF26, STX2, ELK2AP, UXS1, HRK, CYP27C1, UGGT1, HS6ST1, WDR33, OAS1, ZNF605, P2RX4, ULK1, MIR4472-2, LHX5, CFAP73, SLC8B1, DDX54, RITA1,
DRC10, TPCN1, ZNF268, SULT1C3, SULT1C4, GCC2, RANBP2, OR4N2, SEPTIN10, OR4S2, OR4C6, ROBO2, P2RX2, OR4P4, SDSL, SDS, CDKN2C, RASAL1, TCTN2, ANAPC1, ERCC3, MAP3K2, MARCO, FBLN7, OAS3,
DTX1, RPH3A, OAS2, PLBD2, ANAPC5, CLASP1, LINC00173, MAP1LC3B2, ERP29, NAA25, TMEM116, TRAFD1, YY1P2, CDRT15P3, SULT1C5P, NXPH2, SNRNP35, RILPL2, RILPL1, MIR3908, TMED2, DDX55, KMT5A, ADAM1A, FAF1,
LINC01257, BUB1, DDX11L2, PHETA1
